# NONHSAG047501

Organism: Homo sapiens
Source: miEAA, NPInter mature

microRNAs (4):
- hsa-miR-376a-3p
- hsa-miR-141-3p
- hsa-miR-200a-5p
- hsa-miR-376b-3p
